negative regulation of translation in response to endoplasmic reticulum stress
Bos taurus, Gene Ontology annotations

Any process that stops, prevents, or reduces the frequency, rate or extent of translation as a result of endoplasmic reticulum stress.

Identifier: GO:1902010
Synonyms: down regulation of protein biosynthetic process involved in ER stress response; down regulation of protein biosynthetic process involved in response to endoplasmic reticulum stress; down regulation of protein biosynthetic process involved in response to ER stress; down-regulation of protein biosynthetic process involved in ER stress response; down-regulation of protein biosynthetic process involved in response to endoplasmic reticulum stress; down-regulation of protein biosynthetic process involved in response to ER stress
Parent terms: is a negative regulation of translation in response to stress; is a regulation of translation in response to endoplasmic reticulum stress
Aspect: biological process
Evidence codes: IEA electronic annotation; ISS sequence or structural similarity

Genes annotated directly (2):
- SESN2 (sestrin 2): involved in, ISS
- DNAJC3 (DnaJ heat shock protein family (Hsp40) member C3): involved in, IEA
